GO term: negative regulation of chemotaxis
Species: Pseudomonas aeruginosa PAO1
Database: Gene Ontology annotations
Description: Any process that stops, prevents, or reduces the frequency, rate or extent of the directed movement of a motile cell or organism in response to a specific chemical concentration gradient.
Identifier: GO:0050922
Synonyms: down regulation of chemotaxis; down-regulation of chemotaxis; downregulation of chemotaxis
Parent terms: is a negative regulation of response to external stimulus; is a negative regulation of locomotion; is a regulation of chemotaxis
Regulates: negatively regulates chemotaxis
Child terms with annotated genes: negative regulation of positive chemotaxis (1)
Aspect: biological process
Evidence codes: IMP mutant phenotype

Genes annotated directly (1):
- phoU (phosphate uptake regulatory protein PhoU): involved in, IMP PMID:8083184
